Organism: Danio rerio
Source: FishEnrichr library GO Biological Process GeneRIF
Set type: genes linked to the term through PubMed papers that mention both

Genes (11):
192346, erbb3a, ca8, elocb, pard3ab, vangl2, prickle1b, ccdc80, met, leo1, kita

Gene set: regulation of motor neuron migration (GO:1905483)
